Organism: Mus musculus
Source: Mouse Genome Informatics, Mammalian Phenotype annotations of single-gene genotypes

Genes whose perturbation gives this phenotype (8):
- Pbx1 (pre B cell leukemia homeobox 1): Pbx1<tm1Mlc>/Pbx1<tm2.1Mlc> PMID:17244677
- Slc35c1 (solute carrier family 35, member C1): Slc35c1<tm1Cknr>/Slc35c1<tm1Cknr> PMID:17276979
- Zc3h12c (zinc finger CCCH type containing 12C): Zc3h12c<tm2d(EUCOMM)Hmgu>/Zc3h12c<tm2d(EUCOMM)Hmgu> PMID:31126966
- Lta (lymphotoxin A): Lta<tm1Dch>/Lta<tm1Dch> PMID:16705172
- Tnf (tumor necrosis factor): Tnf<tm1Jods>/Tnf<tm1Jods> PMID:11672536; Tnf<tm2Jods>/Tnf<tm2Jods> PMID:11672536
- Tnfrsf13b (tumor necrosis factor receptor superfamily, member 13b): Tnfrsf13b<tm1Vmd>/Tnfrsf13b<tm1Vmd> PMID:11429549
- Fut7 (fucosyltransferase 7): Fut7<tm1Jbl>/Fut7<tm1Jbl> PMID:8752218
- Chst4 (carbohydrate sulfotransferase 4): Chst4<tm1Sdr>/Chst4<tm1Sdr> PMID:11520459

Phenotype: abnormal lymph node primary follicle morphology
any structural anomaly of an unstimulated network of follicular dendritic cells and small resting B cells in the lymph node cortex
Identifier: MP:0002345
Parent terms: is a abnormal lymph node B cell domain morphology
